Relations of Homo sapiens DPEP3 in MSigDB transcription factor motif sets, through Pathway Commons

DPEP3 has its expression controlled by ZBTB14.